LINC00612
Homo sapiens, Enrichr library lncHUB lncRNA Co-Expression

Set type: genes whose expression correlates most with the named gene across public RNA-seq samples
Resource: https://amp.pharm.mssm.edu/lnchub/

Genes (100):
- OR52H1 (olfactory receptor family 52 subfamily H member 1)
- PARVG (parvin gamma)
- OR2L8 (olfactory receptor family 2 subfamily L member 8)
- CARF (calcium responsive transcription factor)
- OR52N1 (olfactory receptor family 52 subfamily N member 1)
- NKTR (natural killer cell triggering receptor)
- RHD (Rh blood group D antigen)
- SPDYE16 (speedy/RINGO cell cycle regulator family member E16)
- KMT2A (lysine methyltransferase 2A)
- TUT4 (terminal uridylyl transferase 4)
- NUDT13 (nudix hydrolase 13)
- ATM (ATM serine/threonine kinase)
- ZNF717 (zinc finger protein 717)
- ZMYM6 (zinc finger MYM-type containing 6)
- HEMGN (hemogen)
- MDM4 (MDM4 regulator of p53)
- RGL4 (ral guanine nucleotide dissociation stimulator like 4)
- FLT3 (fms related receptor tyrosine kinase 3)
- PATL2 (PAT1 homolog 2)
- CARD8 (caspase recruitment domain family member 8)
- OR52N5 (olfactory receptor family 52 subfamily N member 5)
- OR2L2 (olfactory receptor family 2 subfamily L member 2)
- OR2L5 (olfactory receptor family 2 subfamily L member 5)
- SPDYE1 (speedy/RINGO cell cycle regulator family member E1)
- ZNF782 (zinc finger protein 782)
- ATG16L2 (autophagy related 16 like 2)
- GPR174 (G protein-coupled receptor 174)
- ZNF546 (zinc finger protein 546)
- NFE2 (nuclear factor, erythroid 2)
- MPIG6B (megakaryocyte and platelet inhibitory receptor G6b)
- BTBD18 (BTB domain containing 18)
- ANKAR (ankyrin and armadillo repeat containing)
- LRRC37A (leucine rich repeat containing 37A)
- LRRC37A2 (leucine rich repeat containing 37 member A2)
- ARL17B (ARF like GTPase 17B)
- OR56B1 (olfactory receptor family 56 subfamily B member 1)
- NPIPB8 (nuclear pore complex interacting protein family member B8)
- RC3H1 (ring finger and CCCH-type domains 1)
- C11orf21 (chromosome 11 open reading frame 21)
- DNHD1 (dynein heavy chain domain 1)
- HTR1F (5-hydroxytryptamine receptor 1F)
- TSSK3 (testis specific serine kinase 3)
- ANKRD36B (ankyrin repeat domain 36B)
- NUTM2G (NUT family member 2G)
- TRIM58 (tripartite motif containing 58)
- TXK (TXK tyrosine kinase)
- ZBTB37 (zinc finger and BTB domain containing 37)
- ZNF852 (zinc finger protein 852)
- TSPAN32 (tetraspanin 32)
- CCDC200 (coiled-coil domain containing 200)
- OR2AK2 (olfactory receptor family 2 subfamily AK member 2)
- NPIPB9 (nuclear pore complex interacting protein family member B9)
- SPDYE3 (speedy/RINGO cell cycle regulator family member E3)
- INO80D (INO80 complex subunit D)
- CD69 (CD69 molecule)
- BIN2 (bridging integrator 2)
- OR52B6 (olfactory receptor family 52 subfamily B member 6)
- GPR52 (G protein-coupled receptor 52)
- C11orf65 (chromosome 11 open reading frame 65)
- ANKRD36 (ankyrin repeat domain 36)
- CD160 (CD160 molecule)
- OGT (O-linked N-acetylglucosamine (GlcNAc) transferase)
- GAB3 (GRB2 associated binding protein 3)
- OCLM
- DOCK8 (dedicator of cytokinesis 8)
- POU5F2 (POU domain class 5, transcription factor 2)
- ZNF141 (zinc finger protein 141)
- ARID1B (AT-rich interaction domain 1B)
- S100Z (S100 calcium binding protein Z)
- TAS2R46 (taste 2 receptor member 46)
- HSF5 (heat shock transcription factor 5)
- SHPRH (SNF2 histone linker PHD RING helicase)
- FAM117A (family with sequence similarity 117 member A)
- CNTRL (centriolin)
- OR2L3 (olfactory receptor family 2 subfamily L member 3)
- DNAH1 (dynein axonemal heavy chain 1)
- KLRG1 (killer cell lectin like receptor G1)
- ZNF169 (zinc finger protein 169)
- NPIPB5 (nuclear pore complex interacting protein family member B5)
- NLRC3 (NLR family CARD domain containing 3)
- GFI1B (growth factor independent 1B transcriptional repressor)
- ARL17A (ARF like GTPase 17A)
- ANKRD44 (ankyrin repeat domain 44)
- TEX52 (testis expressed 52)
- WDPCP (WD repeat containing planar cell polarity effector)
- SLFN12L (schlafen family member 12 like)
- TSSK4 (testis specific serine kinase 4)
- EBLN2 (endogenous Bornavirus like nucleoprotein 2)
- LRRC37A3 (leucine rich repeat containing 37 member A3)
- SUMO4 (small ubiquitin like modifier 4)
- HELZ (helicase with zinc finger)
- FAM186B (family with sequence similarity 186 member B)
- VPS13C (vacuolar protein sorting 13 homolog C)
- RGS18 (regulator of G protein signaling 18)
- PLCB2 (phospholipase C beta 2)
- AGO3 (argonaute RISC catalytic component 3)
- TNRC6B (trinucleotide repeat containing adaptor 6B)
- SPDYE9 (speedy/RINGO cell cycle regulator family member E9)
- ZNF506 (zinc finger protein 506)
- SPDYE5 (speedy/RINGO cell cycle regulator family member E5)
